Disease: Squamous cell carcinoma of mouth
Species: Homo sapiens
Database: DisGeNET, curated associations
UMLS: C0585362
Class: Neoplastic Process

Associated genes (5):
- PTEN (phosphatase and tensin homolog): score 0.51; CGI, ORPHANET; 1 papers
- CASP8 (caspase 8): score 0.30; CGI; 0 papers
- ING1 (inhibitor of growth family member 1): score 0.30; ORPHANET; 1 papers
- PIK3CA (phosphatidylinositol-4,5-bisphosphate 3-kinase catalytic subunit alpha): score 0.30; CGI; 0 papers
- TNFRSF10B (TNF receptor superfamily member 10b): score 0.30; ORPHANET; 1 papers
